# extrinsic component of membrane (GO:0019898)

Organism: Homo sapiens
Source: miEAA, GO Annotations indirect mature

microRNAs (626):
hsa-miR-18a-5p, hsa-miR-637, hsa-miR-423-3p, hsa-miR-5680, hsa-miR-6838-5p, hsa-miR-3941, hsa-miR-5189-5p, hsa-miR-5090, hsa-miR-4723-3p, hsa-miR-301a-5p, hsa-miR-6739-5p, hsa-miR-320c, hsa-miR-767-3p, hsa-miR-6749-3p, hsa-miR-4738-3p, hsa-miR-6892-3p, hsa-miR-6775-5p, hsa-miR-27b-3p, hsa-miR-26b-5p, hsa-miR-6868-5p, hsa-miR-4725-3p, hsa-miR-1253, hsa-miR-615-3p, hsa-miR-6843-3p, hsa-miR-8085,
hsa-miR-3689a-3p, hsa-miR-4639-3p, hsa-miR-6895-5p, hsa-miR-320a-3p, hsa-miR-4329, hsa-miR-6868-3p, hsa-miR-4685-5p, hsa-miR-6721-5p, hsa-miR-329-5p, hsa-miR-6129, hsa-miR-3182, hsa-miR-6770-5p, hsa-miR-497-5p, hsa-miR-4455, hsa-miR-93-3p, hsa-miR-6848-5p, hsa-miR-548aj-3p, hsa-miR-6754-3p, hsa-miR-192-5p, hsa-miR-624-3p, hsa-miR-6779-5p, hsa-miR-622, hsa-miR-6811-5p, hsa-miR-128-3p, hsa-miR-3650,
hsa-miR-3122, hsa-miR-346, hsa-miR-329-3p, hsa-miR-24-3p, hsa-miR-3189-3p, hsa-miR-548x-5p, hsa-miR-19a-3p, hsa-miR-6727-5p, hsa-miR-3137, hsa-miR-6847-5p, hsa-miR-3156-3p, hsa-miR-5692b, hsa-miR-211-5p, hsa-miR-4753-3p, hsa-miR-4659a-3p, hsa-miR-4660, hsa-miR-6765-5p, hsa-miR-1265, hsa-miR-548j-3p, hsa-miR-3150b-3p, hsa-miR-4742-3p, hsa-miR-4659b-3p, hsa-miR-146a-5p, hsa-miR-375-3p, hsa-miR-7106-5p,
hsa-miR-576-5p, hsa-miR-2113, hsa-miR-1301-5p, hsa-miR-130b-5p, hsa-miR-4289, hsa-miR-142-3p, hsa-miR-626, hsa-miR-4307, hsa-miR-3691-5p, hsa-miR-3187-5p, hsa-miR-6763-5p, hsa-miR-3667-3p, hsa-miR-520d-5p, hsa-miR-4535, hsa-miR-766-5p, hsa-miR-320d, hsa-miR-3681-3p, hsa-miR-331-3p, hsa-miR-3188, hsa-miR-4677-5p, hsa-miR-4498, hsa-miR-629-3p, hsa-miR-4755-5p, hsa-miR-3688-3p, hsa-miR-3184-5p,
hsa-miR-7-5p, hsa-miR-6758-5p, hsa-miR-519c-3p, hsa-miR-4666a-5p, hsa-miR-6800-3p, hsa-miR-423-5p, hsa-miR-451b, hsa-miR-8081, hsa-miR-503-5p, hsa-miR-130a-3p, hsa-miR-149-3p, hsa-miR-7-1-3p, hsa-miR-612, hsa-miR-6764-5p, hsa-miR-4646-5p, hsa-miR-196a-3p, hsa-miR-6753-5p, hsa-miR-4256, hsa-miR-133a-3p, hsa-miR-92a-3p, hsa-miR-887-5p, hsa-miR-4690-3p, hsa-miR-93-5p, hsa-miR-1180-3p, hsa-miR-205-5p,
hsa-miR-301b-5p, hsa-miR-501-5p, hsa-miR-634, hsa-miR-129-5p, hsa-miR-124-5p, hsa-miR-6855-3p, hsa-miR-4685-3p, hsa-miR-5696, hsa-miR-149-5p, hsa-miR-3128, hsa-miR-3934-3p, hsa-miR-548u, hsa-miR-4731-5p, hsa-miR-3913-5p, hsa-miR-103b, hsa-miR-23b-3p, hsa-miR-8089, hsa-miR-4724-5p, hsa-miR-1301-3p, hsa-miR-214-5p, hsa-miR-129-1-3p, hsa-miR-3689c, hsa-miR-144-3p, hsa-miR-33a-3p, hsa-miR-378g,
hsa-miR-193b-3p, hsa-miR-6739-3p, hsa-miR-3157-3p, hsa-miR-15a-5p, hsa-miR-5571-3p, hsa-miR-125b-2-3p, hsa-miR-6813-5p, hsa-miR-103a-3p, hsa-miR-520h, hsa-miR-708-5p, hsa-miR-181c-5p, hsa-miR-632, hsa-miR-4697-5p, hsa-miR-181a-5p, hsa-miR-938, hsa-miR-664a-3p, hsa-miR-627-3p, hsa-miR-4271, hsa-miR-6828-3p, hsa-miR-744-5p, hsa-miR-4290, hsa-miR-424-5p, hsa-miR-7978, hsa-miR-4468, hsa-miR-6888-3p,
hsa-miR-765, hsa-miR-4283, hsa-miR-6730-3p, hsa-miR-4703-5p, hsa-miR-574-5p, hsa-miR-500a-5p, hsa-miR-19b-3p, hsa-miR-648, hsa-miR-362-3p, hsa-miR-575, hsa-miR-378a-3p, hsa-miR-3192-5p, hsa-miR-10a-3p, hsa-miR-766-3p, hsa-miR-6780a-3p, hsa-miR-3119, hsa-miR-374a-5p, hsa-miR-6849-5p, hsa-miR-186-5p, hsa-miR-16-5p, hsa-miR-4284, hsa-miR-3622b-5p, hsa-miR-874-3p, hsa-miR-892c-5p, hsa-miR-30c-5p,
hsa-miR-3681-5p, hsa-miR-6085, hsa-miR-6832-3p, hsa-miR-203a-3p, hsa-miR-3191-5p, hsa-miR-548aq-3p, hsa-miR-4733-5p, hsa-miR-222-3p, hsa-miR-5197-3p, hsa-miR-4477a, hsa-miR-132-3p, hsa-miR-3975, hsa-miR-4480, hsa-miR-7161-5p, hsa-miR-197-3p, hsa-miR-335-3p, hsa-miR-324-3p, hsa-miR-200c-3p, hsa-miR-4676-5p, hsa-miR-7156-5p, hsa-miR-106a-5p, hsa-miR-4436a, hsa-miR-3153, hsa-miR-4294, hsa-miR-6846-5p,
hsa-miR-3173-3p, hsa-miR-500b-3p, hsa-miR-196a-5p, hsa-miR-450a-1-3p, hsa-miR-224-5p, hsa-miR-221-5p, hsa-miR-1233-3p, hsa-miR-124-3p, hsa-miR-4784, hsa-miR-6852-3p, hsa-miR-6881-3p, hsa-miR-619-5p, hsa-miR-4766-5p, hsa-miR-6738-5p, hsa-miR-646, hsa-miR-4800-5p, hsa-miR-6794-3p, hsa-miR-5001-5p, hsa-miR-215-5p, hsa-miR-762, hsa-miR-6788-5p, hsa-miR-4753-5p, hsa-miR-524-5p, hsa-miR-3154, hsa-miR-4719,
hsa-miR-326, hsa-miR-1266-5p, hsa-miR-4281, hsa-miR-148b-3p, hsa-miR-6734-3p, hsa-miR-200b-3p, hsa-miR-138-5p, hsa-miR-4676-3p, hsa-miR-4310, hsa-miR-2392, hsa-miR-548f-5p, hsa-miR-6867-5p, hsa-miR-8073, hsa-miR-4492, hsa-miR-4326, hsa-miR-6838-3p, hsa-miR-6783-5p, hsa-miR-374b-5p, hsa-miR-4439, hsa-miR-1237-5p, hsa-miR-6818-3p, hsa-miR-6848-3p, hsa-miR-1257, hsa-miR-106b-5p, hsa-miR-552-3p,
hsa-miR-147a, hsa-miR-382-5p, hsa-miR-6768-3p, hsa-miR-216a-3p, hsa-miR-7107-3p, hsa-miR-2115-3p, hsa-miR-4747-5p, hsa-miR-1252-3p, hsa-miR-135a-3p, hsa-miR-6513-5p, hsa-miR-4295, hsa-miR-100-5p, hsa-miR-5688, hsa-miR-6514-3p, hsa-miR-4739, hsa-miR-6511b-5p, hsa-miR-8087, hsa-miR-6780a-5p, hsa-miR-5685, hsa-miR-8055, hsa-miR-6847-3p, hsa-miR-548g-3p, hsa-miR-877-5p, hsa-miR-6506-5p, hsa-miR-6728-3p,
hsa-miR-6875-3p, hsa-miR-548av-3p, hsa-miR-301b-3p, hsa-miR-4488, hsa-miR-5787, hsa-miR-1305, hsa-miR-6734-5p, hsa-miR-3666, hsa-miR-4677-3p, hsa-miR-376a-3p, hsa-miR-513a-5p, hsa-miR-4747-3p, hsa-miR-593-3p, hsa-miR-4667-5p, hsa-miR-20b-5p, hsa-miR-106b-3p, hsa-miR-3150a-3p, hsa-miR-4691-5p, hsa-miR-32-5p, hsa-miR-6785-5p, hsa-miR-579-3p, hsa-miR-4429, hsa-miR-3919, hsa-miR-4287, hsa-miR-20b-3p,
hsa-miR-1197, hsa-miR-6866-5p, hsa-miR-5196-5p, hsa-miR-548ac, hsa-miR-4750-3p, hsa-miR-4433b-3p, hsa-miR-6732-5p, hsa-miR-4700-5p, hsa-miR-6891-5p, hsa-miR-4486, hsa-miR-659-5p, hsa-miR-30b-3p, hsa-miR-205-3p, hsa-miR-942-5p, hsa-miR-342-5p, hsa-miR-3175, hsa-miR-188-3p, hsa-miR-1914-3p, hsa-miR-8485, hsa-miR-6792-3p, hsa-miR-6719-3p, hsa-miR-6736-3p, hsa-miR-195-5p, hsa-miR-4679, hsa-miR-125b-1-3p,
hsa-miR-221-3p, hsa-miR-21-5p, hsa-miR-30d-3p, hsa-miR-1468-3p, hsa-miR-9-3p, hsa-miR-6755-3p, hsa-miR-5088-3p, hsa-miR-30d-5p, hsa-miR-548aj-5p, hsa-miR-125b-5p, hsa-miR-4513, hsa-miR-548am-3p, hsa-miR-3942-3p, hsa-miR-4255, hsa-miR-369-3p, hsa-miR-139-3p, hsa-miR-548e-5p, hsa-miR-595, hsa-miR-7846-3p, hsa-miR-548z, hsa-miR-519b-3p, hsa-miR-185-3p, hsa-miR-449b-3p, hsa-miR-7111-3p, hsa-miR-409-3p,
hsa-miR-5692a, hsa-miR-6837-5p, hsa-miR-603, hsa-miR-155-3p, hsa-miR-301a-3p, hsa-miR-378a-5p, hsa-miR-892c-3p, hsa-miR-676-3p, hsa-miR-1287-3p, hsa-miR-92b-3p, hsa-miR-548ae-3p, hsa-miR-3661, hsa-miR-370-5p, hsa-miR-2467-5p, hsa-miR-642a-5p, hsa-miR-4273, hsa-miR-4710, hsa-miR-6811-3p, hsa-miR-302a-5p, hsa-miR-6809-3p, hsa-miR-519d-3p, hsa-miR-6876-3p, hsa-miR-222-5p, hsa-miR-148a-3p, hsa-miR-4504,
hsa-miR-15b-5p, hsa-miR-184, hsa-miR-429, hsa-miR-3677-5p, hsa-miR-6502-5p, hsa-miR-99a-5p, hsa-miR-452-5p, hsa-miR-4508, hsa-miR-664b-3p, hsa-miR-6750-5p, hsa-miR-1285-3p, hsa-miR-107, hsa-miR-1470, hsa-miR-6830-3p, hsa-miR-6895-3p, hsa-miR-454-3p, hsa-miR-4469, hsa-miR-5006-3p, hsa-miR-1226-3p, hsa-miR-433-3p, hsa-miR-4686, hsa-miR-6127, hsa-miR-589-5p, hsa-miR-6857-3p, hsa-miR-3942-5p,
hsa-miR-3672, hsa-miR-30a-3p, hsa-miR-6873-5p, hsa-miR-6761-5p, hsa-miR-4524a-5p, hsa-miR-548x-3p, hsa-miR-3685, hsa-miR-34a-5p, hsa-miR-4288, hsa-miR-4282, hsa-miR-6884-5p, hsa-miR-6886-3p, hsa-miR-519a-3p, hsa-miR-520g-3p, hsa-miR-6753-3p, hsa-miR-494-3p, hsa-miR-3915, hsa-miR-4728-3p, hsa-miR-6780b-5p, hsa-miR-2355-3p, hsa-miR-654-3p, hsa-miR-1207-3p, hsa-miR-3611, hsa-miR-6133, hsa-miR-1911-3p,
hsa-let-7a-5p, hsa-miR-3179, hsa-miR-6130, hsa-miR-7-2-3p, hsa-miR-3162-5p, hsa-miR-492, hsa-miR-505-5p, hsa-miR-129-2-3p, hsa-miR-3909, hsa-miR-490-3p, hsa-miR-186-3p, hsa-miR-7157-5p, hsa-miR-412-3p, hsa-miR-7843-3p, hsa-miR-3183, hsa-miR-6760-5p, hsa-miR-548g-5p, hsa-miR-4261, hsa-miR-4756-5p, hsa-miR-30e-3p, hsa-miR-631, hsa-miR-339-5p, hsa-miR-3928-3p, hsa-miR-1321, hsa-miR-495-3p,
hsa-miR-1915-3p, hsa-miR-3908, hsa-miR-6860, hsa-miR-4722-5p, hsa-miR-3925-3p, hsa-miR-3691-3p, hsa-miR-3660, hsa-miR-361-5p, hsa-miR-548d-3p, hsa-miR-6817-3p, hsa-miR-548bb-3p, hsa-miR-6500-3p, hsa-miR-3177-5p, hsa-miR-18a-3p, hsa-miR-526b-3p, hsa-miR-4636, hsa-miR-181d-5p, hsa-miR-6774-5p, hsa-miR-4766-3p, hsa-miR-3689b-3p, hsa-miR-1286, hsa-miR-3663-3p, hsa-miR-335-5p, hsa-miR-7154-3p, hsa-miR-548aw,
hsa-miR-204-5p, hsa-miR-1260a, hsa-miR-6884-3p, hsa-miR-6861-3p, hsa-miR-210-3p, hsa-miR-1260b, hsa-miR-485-5p, hsa-miR-320b, hsa-miR-4761-3p, hsa-miR-1289, hsa-miR-506-5p, hsa-miR-4505, hsa-miR-130b-3p, hsa-miR-25-3p, hsa-miR-3680-5p, hsa-miR-4328, hsa-miR-328-3p, hsa-miR-1913, hsa-miR-27a-3p, hsa-miR-6864-3p, hsa-miR-20a-5p, hsa-miR-181b-5p, hsa-miR-4668-5p, hsa-miR-548h-3p, hsa-miR-5193,
hsa-miR-1292-3p, hsa-miR-6823-5p, hsa-miR-6124, hsa-miR-4643, hsa-miR-483-5p, hsa-miR-218-5p, hsa-miR-542-3p, hsa-miR-4728-5p, hsa-miR-4783-5p, hsa-miR-3136-5p, hsa-miR-3202, hsa-miR-5700, hsa-miR-4786-3p, hsa-miR-5692c, hsa-miR-4789-3p, hsa-miR-1307-3p, hsa-miR-323a-3p, hsa-miR-944, hsa-miR-20a-3p, hsa-miR-564, hsa-miR-511-5p, hsa-miR-4510, hsa-miR-5000-5p, hsa-miR-4667-3p, hsa-miR-4314,
hsa-miR-6769b-3p, hsa-miR-4457, hsa-miR-4777-3p, hsa-miR-6165, hsa-miR-1273h-5p, hsa-miR-6820-5p, hsa-miR-4760-3p, hsa-miR-5007-5p, hsa-miR-4533, hsa-miR-8071, hsa-miR-939-5p, hsa-miR-6883-5p, hsa-miR-204-3p, hsa-miR-1252-5p, hsa-miR-7851-3p, hsa-miR-6818-5p, hsa-miR-6825-5p, hsa-miR-298, hsa-miR-668-3p, hsa-miR-8062, hsa-miR-4279, hsa-miR-30c-1-3p, hsa-let-7e-5p, hsa-miR-548c-3p, hsa-miR-873-5p,
hsa-miR-4756-3p, hsa-miR-17-5p, hsa-miR-769-5p, hsa-miR-4251, hsa-miR-3120-5p, hsa-miR-6822-5p, hsa-miR-600, hsa-miR-6812-3p, hsa-miR-660-3p, hsa-miR-5194, hsa-miR-6733-5p, hsa-miR-455-3p, hsa-miR-877-3p, hsa-miR-6852-5p, hsa-miR-1304-5p, hsa-miR-141-5p, hsa-miR-548ah-3p, hsa-miR-7151-5p, hsa-miR-4526, hsa-miR-155-5p, hsa-miR-30a-5p, hsa-miR-6837-3p, hsa-miR-4755-3p, hsa-miR-493-5p, hsa-miR-376b-3p,
hsa-miR-183-5p, hsa-miR-4446-5p, hsa-miR-3925-5p, hsa-miR-513b-5p, hsa-miR-6507-3p, hsa-miR-5000-3p, hsa-miR-4518, hsa-miR-125a-3p, hsa-miR-7855-5p, hsa-miR-5010-3p, hsa-miR-3200-5p, hsa-miR-623, hsa-miR-6731-5p, hsa-miR-30c-2-3p, hsa-miR-296-3p, hsa-miR-2276-5p, hsa-miR-466, hsa-miR-4524b-5p, hsa-miR-1248, hsa-miR-4798-3p, hsa-miR-1343-5p, hsa-miR-138-2-3p, hsa-miR-6851-3p, hsa-miR-4786-5p, hsa-miR-4257,
hsa-miR-7106-3p
